Organism: Homo sapiens
Source: Enrichr library PhenGenI Association 2021
Set type: genes mapped to variants associated with a trait
Resource: https://www.ncbi.nlm.nih.gov/gap/phegeni

Genes (49):
ABCA6, ATP10A, B3GALT1, C1QL1, CCSER1, CDAN1, CPQ, DCHS2, DNHD1, DUXAP6, GABRG3, GNAS-AS1, INS-IGF2, IRX1, LINC00458, LINC00558, LINC00618, LINC00692, LINC00895, LINC00898, LINC01020, LINC01550, LNX1, MGMT, MIR3201,
MIR3688-2, MIR4291, MIR4445, MIR548AU, MIR675, MRPL23, MRPL23-AS1, MTNR1B, OR52Q1P, OR56A3, OVOL1-AS1, RPEP2, RPL26P31, RPS14P7, RPSAP29, SEPTIN5, SERF1AP1, SFRP2, SLCO3A1, SNX32, TERF1P3, THADA, UBE3A, XIRP2-AS1

Set: DNA Methylation
